GO term: urea transmembrane transporter activity
Species: Sus scrofa
Database: Gene Ontology annotations
Description: Enables the transfer of urea from one side of a membrane to the other. Urea is the water soluble compound H2N-CO-NH2.
Identifier: GO:0015204
Parent terms: is a transmembrane transporter activity
Child terms with annotated genes: urea channel activity (1)
Aspect: molecular function
Evidence codes: IBA biological aspect of ancestor; IEA electronic annotation

Genes annotated directly (3):
- AQP3 (aquaporin 3): enables, IBA
- SLC14A1 (solute carrier family 14 member 1): enables, IEA
- SLC14A2 (solute carrier family 14 member 2): enables, IEA; IBA
